Organism: Homo sapiens
Source: ChEA3 tissue library, other lower GI
Content: genes co-expressed with the factor in samples of this tissue

Co-expressed genes (300):
OR1A1, OR10G3, KRTAP19-3, CTC-457E21.4, S100A7P3, OR10A7, RTP2, OR10J1, OR4D8P, RP11-228G3.1, APOOP2, CST9LP1, CXCL1P1, CYP2A7P1, DEFB125, KRTAP4-3, LCE1F, OR4A5, OR4Q3, OR6C70, OR6C74, RP11-298E10.1, RP11-321E2.2, RP11-44I10.5, RP11-472G23.3,
RP11-555K2.1, RP11-65B23.5, RP13-177J6.1, RP13-177J6.2, RP13-34L8.8, SAGE4P, TRAPPC2P9, XKRY, MED15P1, OR4C16, RP13-238N7.2, RP11-232D9.2, SAPCD2P1, RP4-753D5.3, RP1-298M8.1, RP11-439K3.4, MED28P4, KRT8P27, OR7G2, OR2J1, TAAR2, OR10H2, RPS19P6, TGIF2LY, PRAMEF18,
OR2T12, BMP6P1, HAUS1P2, NIP7P1, AC079776.6, CTD-2309H9.4, OR9I1, RP11-51C14.1, EXTL2P1, RCC2P5, KRTAP4-4, AC005722.4, ROBO2P1, TRBV20OR9-2, OR5T3, NIPA2P2, OR5M4P, MTCYBP27, OR8U3, KRTAP10-9, CTC-499B15.1, DEFB128, OR9K2, RP1-43O17.1, CTD-2343P13.1,
OR5I1, OR4K2, OR8K1, PRAMEF30P, SSX19P, OR4K1, OR51F3P, OR11G2, PDHA2, OR2V2, MKNK2P1, TRIM51CP, SSX9P, RP13-150K15.1, GSC2, OR7E160P, RP11-638O6.1, OR4N5, OR4C6, XKRYP7, SLC25A20P1, OR1D2, OR10X1, OR52A5, CDY2A,
OR5H2, KCNA10, AK4P2, CXorf66, RP11-163O19.10, RP11-144A16.3, AL031601.5, OR5K4, CEP57L1P1, OR4B1, IL9RP2, RP11-1396O13.15, OR5H1, SPATA31A1, OR4C45, NANOS2, OR2G2, OR2M1P, GEMIN8P2, CNN2P12, DUX4L31, GS1-388B5.5, IL6RP1, LLPHP1, MTCO3P4,
MTND6P20, NF1P4, OR11J2P, OR52E3P, OR5T1, OR8J2, PRR20A, PRR20B, PRR20D, PRR20E, RP11-483E23.3, SLC20A1P1, XXYAC-YR12DB5.1, RP13-177J6.3, EIF4A3P1, AC007560.1, OR51F1, RP11-535I24.2, RP11-621H8.2, IGLJ7, OR8D2, OR4A13P, OR4A18P, OR52A4P, RP11-274J15.2,
RFPL4AP1, ABC7-481722F1.1, MTCO3P30, AC092601.1, MRM3P1, RP11-355I22.8, RP3-358H7.1, RP11-265D19.7, IGHV2OR16-5, OR7E18P, OR8J3, PRAMEF31P, AC009477.7, AC009500.2, AC018880.1, ARAFP3, BCAS2P3, BOLA3P2, C1QL1P1, CBX1P5, CTB-10G5.1, CTD-3187F8.12, FTLP18, KRTAP13-5P, KRTAP20-1,
LELP1, MAGEB6B, MORF4L1P6, MTND5P41, NMS, NTF6B, OR10AF1P, OR12D1, OR1M4P, OR4A16, OR4A45P, OR4K12P, OR4K3, OR4K4P, OR5M1, OR6C7P, OR7C2, PCNPP2, PGBD4P4, PSMB7P1, RP1-52J10.9, RP11-1109M24.15, RP11-113D6.3, RP11-162D9.1, RP11-204E4.4,
RP11-286H14.2, RP11-323C15.1, RP11-38O14.6, RP11-419N10.6, RP11-463J7.3, RP11-496I2.4, RP11-521P1.1, RP11-56P9.4, RP11-712C7.2, RP11-81B23.1, RP11-93B21.1, RP13-177J6.4, RP4-657M3.2, RP4-800O15.3, RP5-1014O16.1, RPS27P5, TBC1D3P7, TP53TG3HP, UBE2V1P12, VN1R69P, VN1R70P, VN1R79P, VN1R32P, CTD-2396E7.7, MTND2P20,
RP4-552O12.1, KRT18P46, AC010731.4, KRTAP4-2, OR52E1, RP11-313I2.10, TRIM60P16, RP11-335F8.2, TRIM77, VN1R33P, RP11-747E23.1, AC083760.1, SDR42E1P1, OR6C72P, CDCA4P2, FRG2DP, OR5M14P, RP1-90J4.3, RP11-1217F2.18, RP11-163O19.16, TPRKBP1, HSPA8P17, OR4C9P, TAAR4P, OR5M5P,
SEPHS1P7, RNASE9, RP11-300I6.5, CH17-118O6.4, AC114783.1, RP11-355B11.1, CHMP1AP1, RP3-474G15.1, FAM166AP9, CTD-2351A8.1, KRTAP13-6P, LSM1P2, RP1-249C1.1, RP11-81M19.1, TRBV21OR9-2, HSPE1P6, RP11-497J7.1, MRGPRG, OR7L1P, CH17-128G5.1, OR5D15P, CTD-2651C21.3, OR4H12P, RP11-18B16.1, CTD-2195M18.2,
ADAM20P3, RP1-142F18.2, OR6C5P, UBE2V1P9, AC062022.1, IGKV1OR2-2, RP11-388E23.4, RP11-817O13.1, RP11-928F19.3, SIGLEC27P, OR51C4P, SEPTIN14P1, CTC-360J11.5, RARRES2P9, SSU72L3, RP11-104C4.2, USP24P1, AC006328.9, HSFY4P, MAGEB18, OR2AP1, RBMY2HP, RP11-589F4.2, RP11-719L21.1, VN1R65P

Transcription factor: TFAP2D (transcription factor AP-2 delta)
